Organism: Homo sapiens
Source: Harmonizome dataset GO Biological Process Annotations 2023
Set type: biological process
Association: gene-biological process associations from curated gene annotations
Measurement: association by literature curation

Genes (12):
- MOXD2P (monooxygenase DBH like 2, pseudogene)
- SLC38A2 (solute carrier family 38 member 2)
- HDC (histidine decarboxylase)
- AANAT (aralkylamine N-acetyltransferase)
- MOXD1 (monooxygenase DBH like 1)
- PRG3 (proteoglycan 3, pro eosinophil major basic protein 2)
- SAT1 (spermidine/spermine N1-acetyltransferase 1)
- SMOX (spermine oxidase)
- PAH (phenylalanine hydroxylase)
- PNMT (phenylethanolamine N-methyltransferase)
- DBH (dopamine beta-hydroxylase)
- ASMT (acetylserotonin O-methyltransferase)

Gene list: biogenic amine biosynthetic process
The chemical reactions and pathways occurring at the level of individual cells resulting in the formation of any of a group of naturally occurring, biologically active amines, such as norepinephrine, histamine, and serotonin, many of which act as neurotransmitters. (Gene Ontology, GO_0042401)
Link: http://amigo.geneontology.org/amigo/term/GO_0042401
